# negative regulation of muscle cell differentiation

Organism: Homo sapiens
Source: Harmonizome dataset GO Biological Process Annotations 2015
Set type: biological process

Any process that stops, prevents, or reduces the frequency, rate or extent of muscle cell differentiation. (Gene Ontology, GO_0051148)

Genes (50):
ANKRD17, ANKRD2, BHLHA15, BHLHE41, BMP2, BMP4, CAV3, CCL17, CEACAM5, CFLAR, CMTM5, CXCL10, CXCL14, DDIT3, DKK1, EREG, EZH2, FOXO4, GDF3, GSK3A, HDAC1, HDAC3, HDAC4, HDAC5, HEY2,
ID3, IL18, IL36G, MBNL3, MED28, MKX, MSTN, MSX1, MYOCD, NKX2-5, NMRK2, NOTCH1, PI16, PLPP7, PRDM6, PRICKLE1, PTBP1, SHH, SOX8, SOX9, TBX3, TGFB1, TNF, XBP1, YBX1

Link: http://amigo.geneontology.org/amigo/term/GO:0051148
